Organism: Homo sapiens
Source: MSigDB 2026.2.Hs, GO molecular function

Members (24):
- CDX1 (caudal type homeobox 1)
- CDX2 (caudal type homeobox 2)
- CHTOP (chromatin target of PRMT1)
- CXXC4 (CXXC finger protein 4)
- CXXC5 (CXXC finger protein 5)
- DNMT1 (DNA methyltransferase 1)
- ERH (ERH mRNA splicing and mitosis factor)
- HOXB13 (homeobox B13)
- LHX4 (LIM homeobox 4)
- LRWD1 (leucine rich repeats and WD repeat domain containing 1)
- MBD1 (methyl-CpG binding domain protein 1)
- MBD2 (methyl-CpG binding domain protein 2)
- MBD3 (methyl-CpG binding domain protein 3)
- MECP2 (methyl-CpG binding protein 2)
- PRMT1 (protein arginine methyltransferase 1)
- PRMT5 (protein arginine methyltransferase 5)
- TET1 (tet methylcytosine dioxygenase 1)
- TET3 (tet methylcytosine dioxygenase 3)
- UHRF1 (ubiquitin like with PHD and ring finger domains 1)
- WDR77 (WD repeat domain 77)
- ZBTB21 (zinc finger and BTB domain containing 21)
- ZBTB33 (zinc finger and BTB domain containing 33)
- ZBTB38 (zinc finger and BTB domain containing 38)
- ZBTB4 (zinc finger and BTB domain containing 4)

Set: GOMF_METHYL_CPG_BINDING
methyl-CpG binding
Exact source: GO:0008327
